Set: coeliac disease
Species: Homo sapiens
Database: Harmonizome dataset GAD Gene-Disease Associations
Description: A food allergy that is caused by a reaction located_in small intestine to gliadin, a prolamin (gluten protein) found in wheat, and similar proteins found in the crops of the tribe Triticeae. The disease is associated with HLA-DQ gene. It has_symptom abdominal pain, has_symptom constipation, has_symptom diarrhea, has_symptom nausea and vomiting, and has_symptom loss of appetite.. A malabsorption syndrome that is precipitated by the ingestion of GLUTEN-containing foods, such as wheat, rye, and barley. It is characterized by INFLAMMATION of the SMALL INTESTINE, loss of MICROVILLI structure, failed INTESTINAL ABSORPTION, and MALNUTRITION.|A food hypersensitivity that is caused by a reaction located_in small intestine to gliadin, a prolamin (gluten protein) found in wheat, and similar proteins found in the crops of the tribe Triticeae. The disease is associated with HLA-DQ gene. It has_symptom abdominal pain, has_symptom constipation, has_symptom diarrhea, has_symptom nausea and vomiting, and has_symptom loss of appetite.|A malabsorption syndrome that is precipitated by the ingestion of foods containing GLUTEN, such as wheat, rye, and barley. It is characterized by INFLAMMATION of the SMALL INTESTINE, loss of MICROVILLI structure, failed INTESTINAL ABSORPTION, and MALNUTRITION. (Experimental Factor Ontology, EFO_0001060)
Set type: disease
Association: gene-disease associations curated from genetic association studies
Measurement: genetic association by data aggregation from genome-wide association and other genetic association studies

Genes (15):
- CCR1 (C-C motif chemokine receptor 1)
- CCR3 (C-C motif chemokine receptor 3)
- CTLA4 (cytotoxic T-lymphocyte associated protein 4)
- HLA-DQA1 (major histocompatibility complex, class II, DQ alpha 1)
- HLA-DQB1 (major histocompatibility complex, class II, DQ beta 1)
- HLA-DRB1 (major histocompatibility complex, class II, DR beta 1)
- IFNG (interferon gamma)
- IL12A (interleukin 12A)
- IL18RAP (interleukin 18 receptor accessory protein)
- IL2 (interleukin 2)
- IL21 (interleukin 21)
- LPP (LIM domain containing preferred translocation partner in lipoma)
- RGS1 (regulator of G protein signaling 1)
- SH2B3 (SH2B adaptor protein 3)
- TAGAP (T cell activation RhoGTPase activating protein)
